Organism: Homo sapiens
Source: Harmonizome dataset DisGeNET Gene-Disease Associations
Set type: disease
Association: gene-disease associations curated from genetic association studies
Measurement: genetic association by data aggregation from genome-wide association and other genetic association studies

Genes (16):
- AP3B1 (adaptor related protein complex 3 subunit beta 1)
- BRCA2 (BRCA2 DNA repair associated)
- CXCR4 (C-X-C motif chemokine receptor 4)
- CYB5A (cytochrome b5 type A)
- CYP51A1 (cytochrome P450 family 51 subfamily A member 1)
- DECR1 (2,4-dienoyl-CoA reductase 1)
- FANCD2 (FA complementation group D2)
- FGFR2 (fibroblast growth factor receptor 2)
- FGL1 (fibrinogen like 1)
- FMN1 (formin 1)
- GDF11 (growth differentiation factor 11)
- HPS1 (HPS1 biogenesis of lysosomal organelles complex 3 subunit 1)
- MAPK14 (mitogen-activated protein kinase 14)
- MBD2 (methyl-CpG binding domain protein 2)
- POR (cytochrome p450 oxidoreductase)
- PSEN1 (presenilin 1)

Set: Constricting Bands, Congenital
Link: https://www.disgenet.org/browser/0/1/0/C0220724
